# SETDB2 (SET domain bifurcated histone lysine methyltransferase 2)

Organism: Homo sapiens
Source: ChEA3 tissue library, heart
Content: genes co-expressed with the factor in samples of this tissue

Co-expressed genes (300):
TMEM170B, MEF2A, SLK, ATE1, SNX13, ZFYVE16, LNPEP, MPDZ, APPL1, DENND1B, CLK4, TMEM106B, UBR3, VPS8, N4BP2L2, CTNNA3, MTMR9, PLD1, OPA1, RAPGEF2, OXR1, SENP7, AFG1L, LPP, FCHO2,
HOMER1, LNX2, ZNF780B, ATP8A1, VWA8, RIC8B, SPG11, MRPS30, CPNE3, KLF12, ARHGAP5, UBR1, PPP2R5C, MITF, SFMBT1, MKLN1, PJA2, PDLIM5, KLHL24, PCCA, AGO4, ZYG11B, ZNF704, RNF19A, PPP2R3A,
ZNF559, ANK2, TRMT9B, NHLRC2, RNF144A, FBXO3, QRSL1, ZC3H12C, KATNAL1, TRPM7, PSD3, PRKAA2, NCOA2, TOMM70, PEX13, PIK3CA, NR3C2, ICA1L, C9orf72, FNIP1, RNF180, FILIP1, ZNF181, TARS3, MLH3,
SEPSECS, ARMC2, ZNF17, ZDHHC17, DYRK1A, USP46, RAVER2, ZSCAN30, FASTKD2, RICTOR, PHC3, HIPK3, SPHKAP, MAP3K2, UFL1, CAPN7, QKI, DMD, EFCAB7, COG5, GCFC2, FAM135A, EXOC6B, PPP1R9A, HECTD1,
AGTPBP1, ZBTB25, SLC25A40, LIN7A, HECW2, DZIP3, ZNF615, FBXW7, LCLAT1, SORBS2, C3orf70, ZNF527, MFN1, SOS2, ZBTB44, TBC1D4, KIF1B, TCAIM, ZNF41, CRYBG3, CNOT6L, ZNF33A, RSPH3, TMEM67, ITSN2,
ALS2, RASAL2, CPEB3, DPY19L2, PCM1, AKAP6, RCOR3, PTGR3, ELF2, DDX60, STK3, RP11-213G2.3, PLCXD3, DPY19L1P1, KBTBD2, CFAP418, PPARGC1A, LYRM7, ZNF680, FAABTP, ZDHHC15, ZNF585B, TMOD2, BRD10, KRABD2,
AP5M1, ZFP3, ERMP1, NNT, AMD1P3, PLCL2, FSD1L, NEBL, VPS36, PPP1CB, VPS54, TRPC1, PLEKHF2, ARHGAP12, NFIA, SNRNP48, ZNF248, SWT1, ARL5A, ATF7IP, SCAF11, STAM2, ZNF12, MARCHF6, SLC25A36,
NLGN1, RBL2, EPM2AIP1, OGA, MYO9A, BMPR2, SYCP2, DPY19L2P1, PAIP2B, GPR155, TDRD3, CCSER2, ABHD18, ARMC8, MTR, RRAGD, LRCH1, ZNF542P, ZMYM6, RP11-849F2.7, TCEANC2, PAG1, CRYZL1, PTCD2, NR2C2,
LRRC57, MAP4K3, TUBE1, INPP4B, UBN2, NEK1, ZCCHC4, RBAK, ARL14EP, PIK3R1, ZNF772, STRN, STK33, DDHD2, ASH1L, ABCD3, CLPX, TFDP2, DNAAF9, DGKH, RASSF9, CYP39A1, DPP8, ZFX, MGAT5,
ZNF91, ZNF776, SGCB, DOP1A, SATB1, ANKMY2, ABCC9, LDLRAD4, FBXL3, CBR4, FAM217B, SLC25A46, CEP43, BDP1, PHF10, ESRRG, FOXJ3, NDUFS1, ACSS3, KPNA4, ARFGEF2, SETX, FASTKD1, IBTK, AGO3,
PLN, AKAP11, PHLDB2, ATAD1, SLC25A27, FPGT, CCDC141, FRY, ZNF577, C8orf44, SPTBN1, SP4, ARFGEF1, APC, TMLHE, XIAP, ZNF546, CRPPA, ZNF432, STOX2, GSAP, QTMAN, RNF150, PCGF5, FEM1B,
EPC2, MORC3, TRAPPC8, NUBPL, KRIT1, RMDN1, GUF1, HCFC2, SECISBP2L, NFIB, TRMT13, BIVM, ATG14, PKN2, PLCB4, BKGD, FOXN2, CHIC1, TMEM245, PURB, CCDC121, SFMBT2, TUT4, ZNF562, MICU3
